# Impaired Wound Healing MP:0001792

Organism: Mus musculus
Source: Enrichr library MGI Mammalian Phenotype Level 4 2024
Set type: genes associated with a phenotype
Resource: http://www.informatics.jax.org/

Genes (37):
- Vil1 (villin 1)
- Cav1 (caveolin 1, caveolae protein)
- Lpp (LIM domain containing preferred translocation partner in lipoma)
- Prkch (protein kinase C, eta)
- Cpb2 (carboxypeptidase B2)
- Bmal1 (basic helix-loop-helix ARNT like 1)
- Thbs4 (thrombospondin 4)
- Plec (plectin)
- Ankrd1 (ankyrin repeat domain 1)
- Mmp7 (matrix metallopeptidase 7)
- THUMPD3-AS1
- Hspb1 (heat shock protein family B (small) member 1)
- Nox1 (NADPH oxidase 1)
- Nono (non-POU-domain-containing, octamer binding protein)
- Ccdc88c (coiled-coil domain containing 88C)
- Tpm2 (tropomyosin 2, beta)
- Ncoa6 (nuclear receptor coactivator 6)
- Fn1 (fibronectin 1)
- Plet1 (placenta expressed transcript 1)
- Cd44 (CD44 antigen)
- Gpa33 (glycoprotein A33 transmembrane)
- CMAHP
- Sdc4 (syndecan 4)
- Bub1b (BUB1B, mitotic checkpoint serine/threonine kinase)
- Gipc1 (GIPC PDZ domain containing family, member 1)
- Gab1 (growth factor receptor bound protein 2-associated protein 1)
- Krt15 (keratin 15)
- Arpc3 (actin related protein 2/3 complex, subunit 3)
- Plg (plasminogen)
- Daam1 (dishevelled associated activator of morphogenesis 1)
- Slpi (secretory leukocyte peptidase inhibitor)
- Il6 (interleukin 6)
- Nlrp6 (NLR family, pyrin domain containing 6)
- Ppm1a (protein phosphatase 1A, magnesium dependent, alpha isoform)
- Arhgap1 (Rho GTPase activating protein 1)
- TP63
- Aebp1 (AE binding protein 1)
